molybdopterin molybdotransferase activity
Mus musculus, Gene Ontology annotations

Catalysis of the reaction adenylyl-molybdopterin + molybdate = molybdenum cofactor + AMP.

Identifier: GO:0061599
Parent terms: is a transferase activity
Aspect: molecular function
Evidence codes: IBA biological aspect of ancestor; IEA electronic annotation; IMP mutant phenotype; ISO sequence orthology; ISS sequence or structural similarity

Genes annotated directly (1):
- Gphn (gephyrin): enables, IMP (part of molybdopterin cofactor biosynthetic process; occurs in cytosol) PMID:18411266; IEA; ISO; ISS; 1 more
